# calcidiol binding

Organism: Homo sapiens
Source: Gene Ontology annotations
Aspect: molecular function
Evidence codes: IDA direct assay

Binding to calcidiol.

Genes annotated directly (1):
- GC (GC vitamin D binding protein): enables, IDA PMID:11799400

Identifier: GO:1902118
Synonyms: 25(OH)D3 binding; 25-hydroxycholecalciferol binding; 25-hydroxyvitamin D3 binding; 25OHD3 binding; calcifediol binding
Parent terms: is a D3 vitamins binding
